# antigen binding

Organism: Mus musculus
Source: Gene Ontology annotations
Aspect: molecular function
Evidence codes: IBA biological aspect of ancestor; IDA direct assay; IEA electronic annotation; IMP mutant phenotype; ISO sequence orthology; ISS sequence or structural similarity

Binding to an antigen, any substance which is capable of inducing a specific immune response and of reacting with the products of that response, the specific antibody or specifically sensitized T-lymphocytes, or both. Binding may counteract the biological activity of the antigen. Antigen binding by an MHC protein complex allows the antigen to be displayed to a T cell or NK cell.

Genes annotated directly (20):
- C3 (complement component 3): enables, ISS; ISO
- C4a (complement C4A): enables, ISS; ISO
- C4b (complement C4B): enables, ISS; ISO
- Fcna (ficolin A): enables, IBA; ISO
- Fcnb (ficolin B): enables, IBA; ISO
- Gp2 (glycoprotein 2 zymogen granule membrane): enables, IDA PMID:19907495; IEA; ISO
- Igha (immunoglobulin heavy constant alpha): enables, IDA (occurs in serum) PMID:14988498; IDA PMID:16492738; IDA PMID:8552190; IDA PMID:8566034; 1 more
- Ighd (immunoglobulin heavy constant delta): enables, IMP PMID:8418208; IBA
- Ighe (Immunoglobulin heavy constant epsilon): enables, IDA (occurs in mast cell) PMID:12817016; IDA PMID:14764707; IDA PMID:2527850; IDA PMID:6952213; 4 more
- Ighg (Immunoglobulin heavy chain (gamma polypeptide)): enables, IBA; IEA
- Ighg1 (immunoglobulin heavy constant gamma 1 (G1m marker)): enables, IDA PMID:10704460; IDA PMID:11057672; IDA PMID:11714799; IDA PMID:11901193; 20 more
- Ighg2a (immunoglobulin heavy constant gamma 2A): enables, IDA PMID:11901193; IDA PMID:11911823; IDA PMID:11911824; IDA PMID:12882831; 10 more
- Ighg2b (immunoglobulin heavy constant gamma 2B): enables, IDA PMID:10704460; IDA PMID:11901193; IDA PMID:11911824; IDA PMID:12882831; 9 more
- Ighg2c (immunoglobulin heavy constant gamma 2C): enables, IDA PMID:11057672; IDA PMID:11911824; IDA PMID:12882831; IDA (occurs in serum) PMID:9834074; 2 more
- Ighg3 (Immunoglobulin heavy constant gamma 3): enables, IDA PMID:10704460; IDA PMID:11901193; IDA PMID:11911823; IDA (occurs in serum) PMID:14988498; 4 more
- Ighm (immunoglobulin heavy constant mu): enables, IDA PMID:10704460; IDA PMID:12882831; IDA (occurs in serum) PMID:14988498; IDA PMID:7688139; 6 more
- Jchain (immunoglobulin joining chain): enables, ISS PMID:3079912
- Lck (lck proto-oncogene, Src family tyrosine kinase): enables, ISO; IEA
- Spon2 (spondin 2, extracellular matrix protein): enables, IDA PMID:14691481; IMP PMID:14691481
- Topors (topoisomerase I binding, arginine/serine-rich): enables, IEA; ISO

Genes annotated directly: enables, ISO (6):
- Abo (ABO, alpha 1-3-N-acetylgalactosaminyltransferase and alpha 1-3-galactosyltransferase)
- Cd40 (CD40 antigen)
- Ep300 (E1A binding protein p300)
- Itga4 (integrin alpha 4)
- Klrh1 (killer cell lectin-like receptor subfamily H, member 1)
- Tspan4 (tetraspanin 4)

Genes annotated directly: enables, IBA (98):
Igh-J, Igh-VJ558, Igh-VX24, Ighv1-11, Ighv1-12, Ighv1-15, Ighv1-16, Ighv1-22, Ighv1-23, Ighv1-24, Ighv1-26, Ighv1-31, Ighv1-34, Ighv1-39, Ighv1-4, Ighv1-42, Ighv1-43, Ighv1-47, Ighv1-5, Ighv1-50, Ighv1-53, Ighv1-54, Ighv1-55, Ighv1-56, Ighv1-58,
Ighv1-61, Ighv1-62-3, Ighv1-63, Ighv1-64, Ighv1-66, Ighv1-67, Ighv1-7, Ighv1-72, Ighv1-75, Ighv1-76, Ighv1-77, Ighv1-78, Ighv1-80, Ighv1-81, Ighv1-82, Ighv1-84, Ighv1-85, Ighv10-1, Ighv10-3, Ighv11-1, Ighv11-2, Ighv12-3, Ighv13-2, Ighv14-1, Ighv14-2,
Ighv14-3, Ighv14-4, Ighv16-1, Ighv2-2, Ighv2-3, Ighv2-4, Ighv2-5, Ighv2-6, Ighv2-6-8, Ighv2-7, Ighv2-9, Ighv2-9-1, Ighv3-1, Ighv3-3, Ighv3-4, Ighv3-5, Ighv3-6, Ighv3-8, Ighv4-1, Ighv5-12, Ighv5-12-4, Ighv5-16, Ighv5-17, Ighv5-4, Ighv5-6,
Ighv5-9, Ighv6-3, Ighv6-4, Ighv6-5, Ighv6-6, Ighv6-7, Ighv8-11, Ighv8-12, Ighv8-13, Ighv8-2, Ighv8-4, Ighv8-5, Ighv8-6, Ighv8-8, Ighv8-9, Ighv9-1, Ighv9-2, Ighv9-3, Ighv9-4, Iglc1, Iglc2, Iglc3, Igll1

Further genes annotated to more specific terms (63):
- Maml1 (mastermind like transcriptional coactivator 1)
- Hnrnpm (heterogeneous nuclear ribonucleoprotein M)
- Trav14-1 (T cell receptor alpha variable 14-1)
- H2-Q9 (histocompatibility 2, Q region locus 9)
- H2-M3 (histocompatibility 2, M region locus 3)
- H2-Aa (histocompatibility 2, class II antigen A, alpha)
- Trav7-4 (T cell receptor alpha variable 7-4)
- H2-Oa (histocompatibility 2, O region alpha locus)
- H2-Ab1 (histocompatibility 2, class II antigen A, beta 1)
- H2-M10.4 (histocompatibility 2, M region locus 10.4)
- H2-L (histocompatibility 2, D region locus L)
- Trav15-2-dv6-2 (T cell receptor alpha variable 15-2-DV6-2)
- H2-M9 (histocompatibility 2, M region locus 9)
- H2-Q10 (histocompatibility 2, Q region locus 10)
- Trav7-1 (T cell receptor alpha variable 7-1)
- Trav14d-3-dv8 (T cell receptor alpha variable 14D-3-DV8)
- H2-D1 (histocompatibility 2, D region locus 1)
- H2-Eb2 (histocompatibility 2, class II antigen E beta2)
- Tapbp (TAP binding protein)
- H2-K1 (histocompatibility 2, K1, K region)
- H2-Ob (histocompatibility 2, O region beta locus)
- H2-M2 (histocompatibility 2, M region locus 2)
- Klrc2 (killer cell lectin-like receptor subfamily C, member 2)
- H2-Q4 (histocompatibility 2, Q region locus 4)
- Cd1d1 (CD1d1 antigen)
- Trbv1 (T cell receptor beta, variable 1)
- Tap2 (transporter 2, ATP-binding cassette, sub-family B (MDR/TAP))
- H2-DMb1 (histocompatibility 2, class II, locus Mb1)
- H2-Ea (histocompatibility 2, class II antigen E alpha)
- H2-M11 (histocompatibility 2, M region locus 11)
- Trav7-6 (T cell receptor alpha variable 7-6)
- Trav19 (T cell receptor alpha variable 19)
- H2-Q8 (histocompatibility 2, Q region locus 8)
- H2-Q7 (histocompatibility 2, Q region locus 7)
- Slc7a9 (solute carrier family 7 (cationic amino acid transporter, y+ system), member 9)
- H2-M10.1 (histocompatibility 2, M region locus 10.1)
- Plg (plasminogen)
- Trav7-5 (T cell receptor alpha variable 7-5)
- H2-Eb1 (histocompatibility 2, class II antigen E beta)
- Klrd1 (killer cell lectin-like receptor, subfamily D, member 1)
- H2-T23 (histocompatibility 2, T region locus 23)
- H2-M10.2 (histocompatibility 2, M region locus 10.2)
- B2m (beta-2 microglobulin)
- H2-DMa (histocompatibility 2, class II, locus DMa)
- Ppp2ca (protein phosphatase 2 (formerly 2A), catalytic subunit, alpha isoform)
- H2-Q1 (histocompatibility 2, Q region locus 1)
- H2-T5 (histocompatibility 2, T region locus 5)
- Psap (prosaposin)
- Trav14-2 (T cell receptor alpha variable 14-2)
- Ppp2r1a (protein phosphatase 2, regulatory subunit A, alpha)
- Trav7n-4 (T cell receptor alpha variable 7N-4)
- H2-Q2 (histocompatibility 2, Q region locus 2)
- Dhcr24 (24-dehydrocholesterol reductase)
- Ep400 (E1A binding protein p400)
- Trav14-3 (T cell receptor alpha variable 14-3)
- Tap1 (transporter 1, ATP-binding cassette, sub-family B (MDR/TAP))
- H2-M1 (histocompatibility 2, M region locus 1)
- Trav7d-4 (T cell receptor alpha variable 7D-4)
- Sirpa (signal-regulatory protein alpha)
- H2-T24 (histocompatibility 2, T region locus 24)
- Trav14n-3 (T cell receptor alpha variable 14N-3)
- H2-Q6 (histocompatibility 2, Q region locus 6)
- H2-T3 (histocompatibility 2, T region locus 3)

Identifier: GO:0003823
Parent terms: is a binding
Child terms with annotated genes: lipid antigen binding (2); peptide antigen binding (53); protein antigen binding (11)
